Organism: Caenorhabditis elegans
Source: Alliance of Genome Resources disease annotations
Evidence codes: IEA electronic annotation

Associated genes (1):
- cog-1 (Homeobox domain-containing protein): implicated via orthology, IEA based on NKX6-2 (Hsa)

Disease: spastic ataxia 8
A spastic ataxia that is characterized by onset of primarily motor dysfunction within the first year of life and that has material basis in homozygous mutation in the NKX6-2 gene on chromosome 8q21.
Identifier: DOID:0080252
Synonyms: NKX6-2-RELATED CONDITION; NKX6-2-RELATED DISORDERS; spastic ataxia 8, autosomal recessive, with hypomyelinating leukodystrophy; SPAX8
Parent terms: is a autosomal recessive disease; is a spastic ataxia; is a leukodystrophy
